Mesangial Cells
Rattus norvegicus, miEAA, miRWalk Organs mature

microRNAs (4):
rno-miR-192-5p, rno-miR-215, rno-miR-25-3p, rno-miR-92b-3p
